# Embryonic Stem Cell Embryoid Body Human

Organism: Homo sapiens
Source: Enrichr library CellMarker 2024
Set type: marker genes of a cell type
Resource: http://bio-bigdata.hrbmu.edu.cn/CellMarker/

Genes (20):
- PEG10 (paternally expressed 10)
- KRT19 (keratin 19)
- KHDC3L (KH domain containing 3 like, subcortical maternal complex member)
- CDH1 (cadherin 1)
- FABP5 (fatty acid binding protein 5)
- CGA (glycoprotein hormones, alpha polypeptide)
- NANOG (Nanog homeobox)
- MT1G (metallothionein 1G)
- POU5F1 (POU class 5 homeobox 1)
- MT1X (metallothionein 1X)
- PDGFRA (platelet derived growth factor receptor alpha)
- LGALS16 (galectin 16)
- KHDC1L (KH domain containing 1 like)
- SOX2 (SRY-box transcription factor 2)
- GATA6 (GATA binding protein 6)
- ITGA6 (integrin subunit alpha 6)
- ATF3 (activating transcription factor 3)
- TPM1 (tropomyosin 1)
- DPPA5 (developmental pluripotency associated 5)
- H4C9 (H4 clustered histone 9)
